Autosomal recessive mendelian susceptibility to mycobacterial diseases due to partial IFNgammaR1 deficiency ORPHA:319569
Homo sapiens, Enrichr library Orphanet Augmented 2021

Set type: genes associated with a disease
Resource: http://www.orphadata.org/

Genes (101):
ADGRE3 ALOX5AP AOAH AQP9 B2M BCL2A1 C1orf162 C3AR1 CARD16 CASP1 CASP5 CCL4 CCR1 CCR5 CD14 CD300A CD300C CD300LB CD300LF CD86 CLEC10A CLEC12A CLEC4A CLEC7A CSTA
CTBS CTSS CYBB DHRS9 FBXL5 FCER1G FCGR3A FCGR3B FGL2 FGR FPR1 FPR2 GBP2 HCAR2 HCAR3 HCK HK3 IFNGR1 IL10RB IL1R2 IL1RN IRAK3 ITGAM ITGB2 ITM2B
JAML LILRA1 LILRB2 LMBRD1 LY86 LY96 LYZ MAP3K8 MNDA MPEG1 MS4A14 MS4A4A NCF1B NCF1C NCF2 NCF4 NCOA4 NOD2 OSTF1 PLEK PTAFR RGS18 RIPK3 RNASE6 RNF13
RNF149 S100A12 S100A8 S100A9 SAT1 SDCBP SIGLEC5 SIGLEC7 SIGLEC9 SIRPB2 SLC2A9 SLC31A2 SLC7A7 SQOR STX11 TANK TLR1 TLR2 TLR8 TNFSF10 TREM1 TYMP TYROBP VNN1 VNN2
VSIR
